Organism: Homo sapiens
Source: miEAA, NPInter precursor

microRNAs (2):
- hsa-mir-181d
- hsa-mir-206

microRNA set: AATF
